Transcription factor: ZNF624 (zinc finger protein 624)
Species: Homo sapiens
Database: ChEA3 tissue library, other lower GI
Content: genes co-expressed with the factor in samples of this tissue

Co-expressed genes (300):
ZNF354C, BCLAF1, CHIC1, GNPDA2, ZBTB33, CEP85L, TAS2R20, MTX3, NEDD1, SMARCAD1, CCNJ, EFCAB7, ZNF510, MANEA, TUBE1, ZDHHC17, PTAR1, RANBP6, ETAA1, TIGD7, ZFP1, GTF2A1, TRIM23, POT1, DDX6,
RBM26, RBAK, ZFP69, ERGIC2, GPR180, TAS2R14, BBS10, NUFIP2, ZBTB6, HECTD2, AC008914.1, CDC27, WDR36, FANCM, ZBTB41, ZNF107, G2E3, ZBTB26, RP11-526D8.11, CASD1, ZNF25, OSBPL8, ZNF24, ZHX1, ZNF441,
EPM2AIP1, TRUB1, MBTD1, QKI, ZNF770, ZNF92, STAM2, SMIM13, TRIM33, ZNF260, SOCS4, BMI1, SMAD5, ZNF17, TMEM106B, SLC25A36, INTS2, TRMT13, RP3-382I10.7, ZNF300, FBXO11, CRYZP1, GABPA, CGGBP1, MIB1,
RPE, PPP2R5E, CHML, TRAPPC6B, DIMT1, WDR35, LYSMD3, TRAPPC13, CPSF6, PDE6C, ZMYM1, PDIK1L, HAUS6, PEX3, LZTFL1, SMC6, KATNAL1, DNAJB14, IMPACT, FAM76B, FKTN, ERI1, MIER1, MAK16, SUV39H2,
UBA6, IPO7, ALG10B, PURB, SYNCRIP, DCAF17, ZNF449, XPO1, RB1, ZNF117, JMY, POLI, ELMOD2, TAF5, MAP4K5, ZNF112, RBM27, CBR4, FGFR1OP2, SFPQ, ZNF491, AACSP1, MICU2, ZNF654, ARL6,
APPBP2, TNPO1, ZFP28, TRPC1, IFT80, TASOR, RNF139, G3BP1, SMARCA5, LRRC40, APPL1, NXT2, C18orf54, MFAP3, SLC25A40, CDH12P2, RCHY1, B3GALNT1, NUP58, KLHL9, FRS2, SAMTOR, MYSM1, NFYB, ABCE1,
ZNF146, LTN1, THOC1, CTD-2623N2.3, ZBTB1, ZNF181, ZNF248, MSL2, CCDC82, LEMD3, GPR85, TIA1, ZNF180, TRNT1, MBLAC2, CATSPERE, MTFR1, GTF2H2C_2, TTC14, ATF2, ZBED5, TMEM263, SIRT1, ZBTB44, TAFA2,
ATG4C, CALM2P2, NAA30, KLHL7, PPP4R1L, TAF1A, SLC35A5, CARNMT1, MINDY3, RP3-468K18.6, RNF146, EXOC5, RFX3, BRAF, ALG6, CBFB, CTC-493P15.2, KANSL1L, ZNF184, TAF2, ATAD1, ABCA11P, RP11-210N13.1, FBXO3, RWDD4,
ARPP19, HLTF, MAP3K2, PCNX4, MARCHF7, FMR1, DCK, AGPS, RBBP9, USPL1, UBA5, TMEM123, TMTC3, ANKRD13C, DCUN1D4, YOD1, OXR1, UBE3A, ZNF84, SPCS3, HFM1, CARF, ZNF680, PCDHB12, FAM114A2,
PTBP2, TMEM167A, GOPC, ZBTB11, ZFYVE16, ZBED8, PIGK, DCUN1D1, ZNF443, RMP64, PMP2, SRSF10, TOP2B, ZXDB, RP13-210D15.8, FAM13B, AKAP11, KLHL28, BIRC2, INSL4, HCFC2, ZNF572, RCBTB2, GPBP1, CUL5,
LARP4, SNX14, ZNF709, SLC36A4, UHMK1, SMAD4, PRKAR1A, PAN3, GOLT1B, CACNA2D1, CCNT1, LRRC70, AC007000.10, AGL, DZIP3, YTHDC2, CTD-2561J22.2, DPY19L2P1, RNF138, ZNF12, RAB11FIP2, PHF6, POGLUT1, SENP6, RC3H1,
PRKD3, AP1S2, RP11-192M23.1, PAPOLG, FAM8A1, WHAMMP2, CNEP1R1, ASF1A, GXYLT1, TRIQK, PPP1CB, RP11-611L7.2, MOB1B, XPO4, MAP4K3, ZNF670, FOXD4L5, SP4, IPO11, AEBP2, ZNF721, NUP54, ZFP2, FUBP1, TRMT1L
